# Clear Cell Adenocarcinoma Of Ovary

Organism: Homo sapiens
Source: Harmonizome dataset DisGeNET Gene-Disease Associations
Set type: disease
Association: gene-disease associations curated from genetic association studies
Measurement: genetic association by data aggregation from genome-wide association and other genetic association studies

Genes (29):
MET, BARD1, NTRK2, AFP, HOXA10, AKT1, CDKN2B, ESR1, SCGB3A1, OTUD4, ARID1A, PTK2, ANXA4, SFRP5, IGFBP1, TP53, SESN2, NME1, PIK3CA, NEU3, HNF1B, PTHLH, SFRP1, IL6, CDKN2A,
MTOR, STAT3, IL6ST, ESR2

Link: https://www.disgenet.org/browser/0/1/0/C1518693
